nucleotide-excision repair factor 3 complex
Danio rerio, Gene Ontology annotations

One of several protein complexes involved in nucleotide-excision repair; possesses endodeoxynuclease and DNA helicase activities. In S. cerevisiae, it is composed of Rad2p and the core TFIIH-Ssl2p complex (core TFIIH is composed of Rad3p, Tfb1p, Tfb2p, Ssl1p, Tfb4p and Tfb5p. Note that Ssl2p is also called Rad25p).

Identifier: GO:0000112
Synonyms: NEF3 complex
Parent terms: is a nucleotide-excision repair complex
Aspect: cellular component
Evidence codes: IBA biological aspect of ancestor

Genes annotated directly (2):
- ercc5 (ERCC excision repair 5, endonuclease): part of, IBA
- ercc3 (ERCC excision repair 3, TFIIH core complex helicase subunit): part of, IBA
